PMC8604334-pone.0260119.s005.xlsx-jVenn OriginalListsUP-TEaL Up TEsL Up ROM Up
Homo sapiens, Enrichr library Rummagene signatures

Study: PMC8604334
Set type: gene sets mined from supplementary tables of open-access papers
Resource: https://rummagene.com/

Labelled up (11):
- ADGRE5 (adhesion G protein-coupled receptor E5)
- SLC11A1 (solute carrier family 11 member 1)
- IL1B (interleukin 1 beta)
- PTX3 (pentraxin 3)
- ADGRE2 (adhesion G protein-coupled receptor E2)
- CCN4 (cellular communication network factor 4)
- MT1X (metallothionein 1X)
- BCL2A1 (BCL2 related protein A1)
- SPHK1 (sphingosine kinase 1)
- CD300E (CD300e molecule)
- MT2A (metallothionein 2A)
